# Gram-Negative Bacterial Infections

Organism: Mus musculus
Source: Rat Genome Database disease ontology annotations
Evidence codes: IEP expression pattern; ISO sequence orthology

Infections caused by bacteria that show up as pink (negative) when treated by the gram-staining method.

Genes annotated directly (7):
- Slc6a4 (solute carrier family 6 (neurotransmitter transporter, serotonin), member 4): IEP PMID:16548890
- Ugt1a1 (UDP glucuronosyltransferase 1 family, polypeptide A1): IEP PMID:16339353
- Rnase2a (ribonuclease, RNase A family, 2A (liver, eosinophil-derived neurotoxin)): ISO from CTD PMID:21696142
- Amer1 (APC membrane recruitment 1): ISO PMID:30062471
- Gclc (glutamate-cysteine ligase, catalytic subunit): susceptibility, ISO PMID:24593045
- Il17a (interleukin 17A): susceptibility, ISO PMID:20437253
- Il1b (interleukin 1 beta): IEP PMID:20308302

Further genes annotated to more specific terms (207):
Abcb1a, Abo, Ace, Ache, Acvr1b, Ada, Adar, Add1, Ahr, Aicda, Ank1, Anxa2, Apoe, Atm, Atp1b2, Bche, Birc3, C3, C8a, C8b, C9, Casp3, Ccl17, Ccl2, Ccl20,
Ccl4, Ccl5, Ccl8, Ccnd2, Ccr5, Cd163, Cd1d1, Cd274, Cd40, Cd40lg, Cd46, Cd86, Cdh1, Cdkn1b, Cfb, Cfd, Cfh, Cfhr2, Cfp, Cftr, Chit1, Clec5a, Col1a1, Col3a1, Col6a1,
Col6a2, Coq7, Cp, Cpb2, Crp, Csf2, Csf3, Cx3cl1, Cxcl1, Cxcl10, Cxcl15, Cxcl2, Cxcl3, Cxcl5, Cxcl9, Cxcr1, Cxcr2, Cybb, Cyp2c38, Cysltr1, Dctn4, Defb1, Dhcr24, Dnase1l3, Duox2,
Egf, Egfr, Erbb2, F2, F2r, Fcer2a, Fcgr3, Fgf2, Fgf7, Flot1, Flt1, Foxp3, Fut2, Gab1, Galc, Gsta4, Gstp1, H2-Aa, H2-Ab1, H2-Eb1, H2-M2, H2-Q4, Hamp, Hba-a1, Hba-a2,
Hdc, Hmgcr, Hmox1, Hp, Htra3, Icam1, Ido1, Ido2, Ifna1, Ifng, Ifngr1, Ifngr2, Il10, Il12b, Il13, Il17c, Il17f, Il18, Il1rn, Il21, Il22ra2, Il23a, Il24, Il27, Il33,
Il4, Il6, Inhba, Irak3, Klrk1, Lcn2, Ldlr, Lss, Lta, Ltb4r1, Mapk8, Marco, Mavs, Mbl2, Mir146, Mir155, Mir21a, Mir222, Mmp13, Mmp14, Mmp2, Mmp9, Ms4a1, Mthfr, Muc2,
Muc5ac, Muc5b, Muc6, Mucl3, Myd88, Nod1, Nod2, Nos2, Npc1, Ntrk2, Pdcd1, Pde4a, Pecam1, Pik3cd, Pik3cg, Plac8, Plaur, Pld4, Prdx5, Prkaa1, Psca, Pten, Ptpn11, Ptprz1, Ptx3,
Rapgef3, Rnasel, Serpinf1, Sftpb, Slc11a1, Slc26a9, Slc6a14, Slc9a3, Socs3, Spib, Spink1, Sting1, Tap2, Tcf7, Tcl1, Tff1, Tff2, Tff3, Tfrc, Tgfb1, Tlr2, Tlr4, Tlr5, Tlr7, Tlr9,
Tnf, Tnfrsf13c, Tnfrsf1a, Tnfrsf1b, Trem1, Trpa1, Vip

Identifier: DOID:9008945
Synonyms: Gram-Negative Bacterial Infection
Parent terms: is a bacterial infectious disease
Child terms with annotated genes: legionellosis (15); brucellosis (7); Q fever (6); campylobacteriosis (3); tularemia (7); leptospirosis (8); Rickettsiaceae Infections (5); Burkholderia Infections (8); Vibrio Infections (5); Tick-Borne Diseases (17); Enterobacteriaceae Infections (49); Borrelia Infections (10); Fusobacteriaceae Infections (1); Bordetella Infections (2); Pseudomonas Infections (38); Chlamydiaceae Infections (28); Helicobacter Infections (53); Neisseriaceae Infections (23); Mycoplasmatales Infections (37); Pasteurellaceae Infections (22)
